leukoencephalopathy with vanishing white matter 1
Rattus norvegicus, Alliance of Genome Resources disease annotations

A leukoencephalopathy with vanishing white matter that has material basis in homozygous or compound heterozygous mutation in the EIF2B1 gene on chromosome 12q24.

Identifier: DOID:0070374
Synonyms: EIF2B1-RELATED CONDITION; VWM1
Parent terms: is a leukoencephalopathy with vanishing white matter
Evidence codes: IEA electronic annotation

Associated genes (1):
- Eif2b1 (eukaryotic translation initiation factor 2B subunit alpha): implicated via orthology, IEA based on EIF2B1 (Hsa)
